# formation of syncytium involving giant cell for nutrient acquisition

Organism: Arabidopsis thaliana
Source: Gene Ontology annotations
Aspect: biological process
Evidence codes: IMP mutant phenotype

The assembly of a syncytium, a multi-nucleate and physiologically active aggregation of fused root cells induced by a symbiotic nematode in a plant host. The syncytium exclusively provides the nematode with nourishment during its sedentary life, for the purpose of obtaining nutrients from its host organism. The host is defined as the larger of the organisms involved in a symbiotic interaction.

Genes annotated directly (1):
- PLE (Microtubule associated protein (MAP65/ASE1) family protein): acts upstream of or within, IMP PMID:18263774

Identifier: GO:0052096
Synonyms: formation by organism of syncytium involving giant cell for nutrient acquisition from host
Parent terms: is a formation of specialized structure for nutrient acquisition
